GO term: kinase inhibitor activity
Species: Xenopus laevis
Database: Gene Ontology annotations
Description: Binds to and stops, prevents or reduces the activity of a kinase.
Identifier: GO:0019210
Parent terms: is a enzyme inhibitor activity; is a kinase regulator activity
Child terms with annotated genes: protein kinase inhibitor activity (16)
Aspect: molecular function
Evidence codes: IEA electronic annotation

Genes annotated directly (1):
- gckr.L (glucokinase regulator L homeolog): enables, IEA

Further genes annotated to more specific terms (16):
- atad3a.L (ATPase family, AAA domain containing 3A L homeolog)
- atad3a.S (ATPase family, AAA domain containing 3A S homeolog)
- camk2n2.S (calcium/calmodulin-dependent protein kinase II inhibitor 2 S homeolog)
- cdkn1a.L (cyclin-dependent kinase inhibitor 1A L homeolog)
- cdkn1a.S (cyclin-dependent kinase inhibitor 1A S homeolog)
- cdkn1b.S (cyclin-dependent kinase inhibitor 1B (p27, Kip1) S homeolog)
- cdknx.L (cyclin-dependent kinase inhibitor xic1 L homeolog)
- hexim1.L (hexamethylene bis-acetamide inducible 1 L homeolog)
- hexim1.S (hexamethylene bis-acetamide inducible 1 S homeolog)
- inka1.L (inka box actin regulator 1 L homeolog)
- inka1.S (inka box actin regulator 1S homeolog)
- inka2.L (inka box actin regulator 2 L homeolog)
- pkia.S (protein kinase (cAMP-dependent, catalytic) inhibitor alpha S homeolog)
- pkib.L (protein kinase (cAMP-dependent, catalytic) inhibitor beta L homeolog)
- pkig.L (protein kinase (cAMP-dependent, catalytic) inhibitor gamma L homeolog)
- pkig.S (protein kinase (cAMP-dependent, catalytic) inhibitor gamma S homeolog)
